GO term: sperm DNA condensation
Species: Mus musculus
Database: Gene Ontology annotations
Description: The progressive compaction of the spermatid chromatin so that it reaches a level of condensation that is not compatible with nuclear activities such as transcription or DNA replication.
Identifier: GO:0035092
Synonyms: sperm chromatin condensation
Parent terms: is a chromatin organization; part of spermatid nucleus differentiation
Aspect: biological process
Evidence codes: IDA direct assay; IEA electronic annotation; IGI genetic interaction; IMP mutant phenotype; ISO sequence orthology

Genes annotated directly (18):
- Brdt (bromodomain, testis-specific): involved in, IMP PMID:22922464
- Ccer1 (coiled-coil glutamate-rich protein 1): involved in, IMP PMID:38081819
- Chd5 (chromodomain helicase DNA binding protein 5): involved in, IMP PMID:24252660
- Epc1 (enhancer of polycomb homolog 1): involved in, IEA
- Fshr (follicle stimulating hormone receptor): acts upstream of or within, IMP PMID:10775161; IMP PMID:14680821
- H1f7 (H1.7 linker histone): involved in, IMP PMID:15710904
- H2al2a (H2A histone family member L2A): involved in, IDA PMID:28366643
- H2bc1 (H2B clustered histone 1): involved in, IMP PMID:23884607
- Kat5 (K(lysine) acetyltransferase 5): involved in, IMP PMID:28694333
- Piwil1 (piwi-like RNA-mediated gene silencing 1): involved in, IMP PMID:28552346
- Prm1 (protamine 1): involved in, IEA
- Psme4 (proteasome (prosome, macropain) activator subunit 4): involved in, IMP PMID:23706739
- Rnf8 (ring finger protein 8): involved in, IMP PMID:20153262; IMP PMID:28552346
- Sycp1 (synaptonemal complex protein 1): acts upstream of or within, IGI with Sycp3 (occurs in spermatocyte) PMID:22164254
- Sycp3 (synaptonemal complex protein 3): acts upstream of or within, IGI with Sycp1 (occurs in spermatocyte) PMID:22164254 | involved in, ISO
- Tnp1 (transition protein 1): involved in, IMP PMID:15083521; IMP PMID:15163613; IMP PMID:15189834; IMP PMID:28366643
- Tnp2 (transition protein 2): involved in, IMP PMID:15083521; IMP PMID:15163613; IMP PMID:15189834; IMP PMID:28366643
- Tssk6 (testis-specific serine kinase 6): involved in, IMP PMID:15870294

Genes annotated directly: involved in, ISO (33):
3830403N18Rik, Gm21858, Gm2012, Gm5168, Gm6121, 1700013H16Rik, Gm10488, Gm14525, Gm21095, Gm2030, Gm29276, Gm1993, Gm5934, Gm4297, Slx, Gm28961, Gm20820, Gm21117, Gm5935, Gm28919, Gm28102, Gm21294, Gm5169, Gm20824, Gm29554,
Gm773, Gm20890, Gm29866, Gm20911, Gm28510, Xlr, Selenof, Gm21996
